# Kinome_3336

Organism: Homo sapiens
Source: DSigDB
Evidence: kinase inhibitor profiling, Roche panel

Targets (1):
- ROCK2 (Rho associated coiled-coil containing protein kinase 2): Ki 10.0 nM
